Organism: Canis lupus familiaris
Source: Gene Ontology annotations
Aspect: biological process
Evidence codes: IEA electronic annotation

Genes annotated directly (1):
- GPC1 (glypican 1): involved in, IEA

Further genes annotated to more specific terms (2):
- CYP26B1 (cytochrome P450 family 26 subfamily B member 1)
- KAT8 (lysine acetyltransferase 8)

GO term: positive regulation of skeletal muscle cell differentiation
Any process that activates or increases the frequency, rate or extent of skeletal muscle cell differentiation.
Identifier: GO:2001016
Parent terms: is a positive regulation of cell differentiation; is a regulation of skeletal muscle cell differentiation
Regulates: positively regulates skeletal muscle cell differentiation
Child terms with annotated genes: positive regulation of skeletal muscle satellite cell differentiation (1); positive regulation of skeletal muscle fiber differentiation (1)
